superior occipital gyrus, right, superior bank of gyrus
Homo sapiens, Harmonizome dataset Allen Brain Atlas Adult Human Brain Tissue Gene Expression Profiles

Set type: tissue
Association: gene-tissue associations by differential expression of gene across tissues
Measurement: gene expression by microarray

High expression (352):
SYBU, SPDL1, RAD51D, PPP1R16B, ZBTB7A, USP17L8, BICDL1, PAFAH1B1, SLC35E1, KCNA2, PDP1, FBXL17, SCN10A, DUSP8, FRG1BP, DOCK3, FAM168B, MAST4, CYTH3, MAGI3, SLC38A11, ZNF641, CMTR1, NOS2, MCF2L2,
ACVR1B, MAGEE1, AKT3, NPAS1, SULT4A1, NPBWR2, MIR600HG, FBXO45, WNT8A, SGTB, GCNT4, GPR21, HECA, TAF13, CAMTA2, OR7G2, AKAP7, SUSD5, GK, TMEM132C, SLC39A14, HOOK3, FAM86DP, LOC100129321, DTX4,
CLCN4, PIP5K1C, SPRYD3, XRCC6P5, KRR1, CFAP263, UBP1, SPIB, ASPNAT, ATP2B2, HACE1, ADCY5, SKIDA1, NAP1L2, ANKRD46, WDR37, CORO6, MFHAS1, LOC284441, SLITRK3, TNK2, ZC3H7B, GCC2, TMEM170B, LOC494141,
PEBP1, ZNF674, TRIM37, ASPM, PPP2R2C, NRSN2, ZBTB4, ISLR, ZNF358, FKBP8, ATCAY, MTDH, BECN1, R3HDM2, ADGRL2, BRSK1, SHROOM2, ANKRD33B, GPRASP1, EFNA5, HDAC4, TFE3, SLC25A12, SMARCC2, CSRNP2,
SLC24A2, SSBP3, YWHAH-AS1, PLAGL1, LY6D, FEM1B, MAP3K13, CCDC7, GK3, HNRNPUL2, PPME1, PCDH7, BORCS8-MEF2B, EIF4E1B, DIP2A, UBL4A, NEU3, SCN2B, HRH2, ATP2B3, TTC19, MRPS30, KCNH4, RNF157, CDC37,
SEPHS2, SV2A, LRFN1, SMIM1, TRIM44, NPLOC4, KIF3C, UCHL5, LYSMD4, MET, CRHR2, SLC44A5, ITPK1, DPP8, KCNS1, ATF2, STXBP1, ODAD2, PELI3, VHLL, KBTBD12, SLC12A5, TMEM38A, PREPL, PRKAR1B,
PGPEP1L, TAF4B, HFE, CDK14, PEX26, LCE3C, FBXO11, SPATS2, BID, HECW2, TFAP2C, DPP4, MYPOP, HTR1F, DHX33, SLC6A20, ACACA, ZNF362, STAU2, MYOZ2, PIK3R1, PGK1, AARS1, U2AF2, LRRK1,
FAM217B, RPUSD1, TMEM169, TMEM183A, MDN1, LYNX1, TMOD2, TMX3, TRHDE, GNB1, SEPTIN7P2, SLC22A10, CBX7, KCNH1, ECM1, OR4D10, PICK1, DYRK1A, MSL3B, EML6, MAP2K5, SCN1B, LIN28B, ZBTB8OSP1, ICMT,
RANBP9, C17orf107, IL36R, ARMCX3, LOC646548, KCNT1, RTN2, TOMM20, RTKN2, LINC01128, HIRA, CHGA, PRRT3, FAM13B, BICDL2, CACNG8, BTBD8, BCL2L2, LRRN3, AKAP11, ATP2A2, ZNF575, MAPK8IP3, ACSL6, HAS1,
EEF2, FAM3C, ZNF106, TUBGCP4, GSK3A, GLS, ACTR3BP2, SRP68, LOC729222, STRBP, CHST5, ELFN1, ADAP1, MOB4, NKPD1, MARF1, ATG2B, CNNM1, VPS41, RPL23AP64, OGFR, PRSS16, COX5A, STAT4, PRKN,
UBQLN4, GLRB, SCAMP5, SSX2IP, UBR3, ATP6V0A1, RP9P, OR2AK2, ZDHHC17, BASP1-AS1, CEP170B, KCNB1, LOC200726, METTL2B, ADAMTS14, TAS2R9, EXOC3, IQSEC2, CNTNAP1, LRRTM3, KIF1A, ADAM23, MAPK8, RIMS3, GLT1D1,
PPP3R2, ALDOA, SLC45A4, RAD54B, LOC100132304, STEAP2, ARHGEF18, GVINP1, VCX2, PDZRN3, CAB39L, ATXN7L3, OR3A2, ATP1A4, DLST, SLC25A46, TPTE2P6, KIFC2, METTL21A, GGA3, NGRN, ZFYVE27, LRRFIP1, MOSMO, STAC2,
PDIK1L, LMOD3, SGCG, PLS1, MYO19, SLC25A22, LOC100130264, MIB2, TSGA13, HMGB3P24, BMS1P12, GPR161, RNF214, CLSTN2, VPS13D, SNHG28, TTLL11, ZNF329, MTUS2, ZBTB11, OCEL1, BAAT, EXTL3, PGAM1, PDIA5,
DNAJC5G, PHYH, SIRT5, UNC13B, POLR2K, LUZP1, LMTK2, SNAI3-AS1, JCAD, ATP5MJ, ANKRD62, RUSC1, UBE2W, FOXH1, MGLL, KIAA0753, PTGR3, CD47, FRMPD4, DDX42, CCDC62, FCRL5, FIGN, RAB40C, STIM2,
P2RX6P, MAPK13

Low expression (902):
METAP1D, FOXN3-AS1, CCDC163, COXFA4L3, OR2Y1, JAML, SAXO6, PXDC1, NOC3L, BCAT2, APOBEC3G, RRP1B, IL37, MYLK2, TM9SF1, ORAI1, PEX11G, TIPIN, SCN11A, CYTIP, PDLIM3, DLL4, HSD17B14, CLEC18B, CCDC102A,
H2AC19, CHST9, LATS2, HSD17B10, SCUBE2, ARHGEF1, EMP3, ERBB2, AKR1B10, TGFB1I1, ALG8, VSIG2, ELP4, SELENOS, DMRT1, TMPRSS3, ACACB, MT1F, TXNRD3, QSOX1, IGFBP1, SF3B6, FMO4, TRIM47, CP,
BCL2A1, RABL3, CENPM, KCNE1, MORC4, CPNE2, CDC25A, SYT9, H2AC7, DPRX, FABP5P3, ZHX2, EIF4EBP1, CCNJL, MTHFS, UTP11, ELL3, NFE2, PRELID3B, LOC649330, MYOZ1, LIMS3, MTHFSD, CKS1B, TMED7,
FABP5, SWSAP1, SMTN, TRAF3IP2, NUPR1, CFLAR, H2AC15, NOP9, ARHGEF39, LOC390705, FGF20, CCDC8, PDIA3P1, LOC391722, CCNK, SNX29, ABCA17P, STT3A, ANGPT1, RPGRIP1, SLC7A3, PLEKHG4, MANF, H2AC11, ZNF683,
DOK1, ENPP1, LOC100131294, TMEM139, PDE6D, CTR9, DDR2, COLEC12, TMEM170A, BTG1, FOXF2, NES, H2BC3, GALC, DBI, OR6C2, SLC39A1, KLHL13, OSTC, ZNF185, STEAP3, APOM, INTS2, TM4SF1, SNORD14E,
CCT5, SOX14, MYO1A, HOXC5, MEX3A, TGDS, IL36A, TMEM88, COMMD6, RFXANK, GABARAP, LMNA, OAZ3, PYGL, TWIST2, AP3B1, PLSCR4, PSTPIP1, ARHGEF19, TRA2A, PHF10, LILRB3, CMC4, GINS2, PICSAR,
PDIA4, PPP1R8, TCEA3, CD44, CROT, FLVCR1-DT, LEFTY2, GET1, TMEM45A, PODNL1, LOC100130100, CFAP68, SLF2, SMC4, MPO, GDF2, CBFB, SOX13, ROM1, RPL27A, PF4, SAMD11, RRN3, OR8B8, MGC70870,
GTF2IRD2P1, CYP4F12, CD302, DNAJB1, PSD4, SLC25A21-AS1, MINDY1, C8orf82, CENPH, DHRS12, PCBD2, METRNL, EMILIN1, IFI27L2, LSM14A, RGS22, DDAH2, VASP, PGAM2, DUSP13B, SBF1P1, OR5B21, EML3, LSM7, RWDD3,
SELENOK, HEBP2, SFT2D1, MGME1, RFC1, TOR4A, GPX7, ABHD1, NUCLEOLIN, DLEU1, MS4A4A, SEC11A, MS4A6E, NXN, TYR, NECTIN2, SLC6A5, GSDMD, TAL2, RGS18, RAB9A, FMO2, KCTD18, BCCIP, RPL14,
PPCDC, ENPP3, BAG2, AP3M1, FZD1, MRPL45P2, TPT1P9, HRCT1, EHD1, MATN2, PGGHG, LPAR4, GABPB1, UBIAD1, REC8, CDK4, TRIM24, MOB3A, FAM131C, IRF2, FAM221A, ANG, CALR, CD72, CHST14,
RNF32, SERTAD1, NID2, TCF12, SMO, STRA13, HEBP1, MYBL1, TRIM27, FKBP6, COL18A1, MYD88, FYB2, POU4F1, PPP1R1C, BET1, CARD6, RAB13, DNTTIP2, AGPAT2, FAM25C, TBX15, COX4I2, FOXF1, GNA13,
TULP2, FUCA1, CEP83-DT, MARVELD2, DDR1, GPX8, CMTM7, PAK1IP1, RBM28, SLC66A1, H3C10, PPP1R13L, SMIM15, CYSLTR2, FAM216B, SLC25A1, HNRNPC, CD163, USP29, TST, LRP10, HSPA1B, RFPL4A, TRPC2, INTS13,
SLC19A1, TNFAIP3, ACO1, ZNF501, PLCB3, DIPK2B, ANKIB1, SERPINA3, SFRP5, WEE2-AS1, MDK, SRPX2, ACBD3, DTD2, COMP, RBFA, FAM74A1, HACD1, APPL2, CIBAR2, CSK, NFKBID, ICAM1, GLIPR2, DDX52,
KRT6C, UFD1, CIPC, IQCK, EFCC1, FAM151A, CCNB3, LRRC17, PLCD3, NXT1, CTBP2, HOXA7, PSMB9, BNIP2, LAMB2, EIF3H, PCK1, AK9, CT45A6, SNX2, DYNLT1, MOV10, FSCB, CASP1, DHRSX,
MS4A7, LINC02870, UBA52, ACTL6A, HIC1, MOB3C, SPARC, CCDC85C, PTDSS2, KATNA1, DERL1, MYCBP, ANGPT4, ZMAT1, TMEM69, TMEM89, TMEM35B, TAGAP, LINC01554, TP53INP1, STK10, EIF4A1P6, CD151, CYB5R1, PPP1R27,
H2AC21, S100A13, AAMDC, NADSYN1, LPP, SIN3A, HLA-C, LOC649305, ITGBL1, TALDO1, FLNB, FAH, DENND2A, ALG5, S100B, STK17A, LINC00847, TAS2R41, FOS, CHDH, ECI2, DNAJB11, ZSCAN30, STRADB, WDR86-AS1,
H3C13, PINLYP, TMBIM4, C6orf52, EGFL8, CNGA3, CHRNA5, SHH, DKFZP434A062, CLCA1, KHDC3L, IL31, CMTM6, RNF187, WSCD1, ZXDA, ARHGEF35, PIGM, PHF2, TXNIP, GBP1, OTULIN, ACADVL, RIGI, TMA7,
SNRPD3, MYOM1, FAM117A, RNASE2CP, UFL1, H2AC20, DCDC1, SLC26A2, ARHGEF26, SMPD2, CYTL1, SAPCD1, DENND2B, TINAGL1, HSPA1A, SLA, CETN3, TIPARP, TJP2, HMCN1, CASP5, SARDH, CATSPERE, CXorf38, SNHG7,
STXBP4, BIRC5, ARIH2OS, PGPEP1, ACTRT2, SUSD2, ZNF577, BTBD19, JUP, CARD17P, TTC38, TPPP2, SLC44A2, GLIPR1L2, C4A, HES1, TBC1D15, APLNR, FZD7, CAMP, TRAF4, IKZF2, PSMC3IP, TLCD2, HFM1,
TRMT112, IDH1, SPG11, EDEM2, CPT2, C12orf75, C19orf18, CNN3, BTG2, PDGFB, SLC25A28, EML4, IFI27L1, LCAT, RSPH4A, MBOAT1, KMT5C, GGT2P, PPP1R14B, IFI16, GAB3, LOC100287049, RCC1L, AQP1, NINL,
HNMT, KLK10, ECHDC3, ELOVL5, EFEMP2, PFDN2, SRSF3, C9orf78, ASCC2, ZFAND3, RRAGC, C11orf71, MAK16, LOC440181, CPAMD8, LRTM3, NAGA, GTF2F2, ESF1, PBXIP1, C20orf203, PLA1A, GDF6, GKAP1, CUTC,
STX17-AS1, TIMP4, MIR3667HG, C8orf74, INTS4, GATA2, MESD, SMIM10, OPLAH, NLRC4, OGN, RPL13AP17, CLEC4A, C5, ASAH1, MKS1, RNU12-2P, TLR6, TMCO6, DSEL, CHST6, RPL13, MT1X, PRIM2, C8orf58,
CARMIL3, TMEM256, PLXNB1, USP37, DHRS2, SNTG2, CLTRN, NCOA5, ARHGAP31, HLA-A, WDFY3-AS2, MAGEC1, FAM182A, BAG3, ZNF691, PRTG, PSMG4, FMO1, TEK, CYP2J2, MASP1, ZNHIT1, CCDC50, INO80C, C1QTNF3,
CARD16, LOC389831, ZMYM1, CLK1, COL1A1, DNAJC1, HDHD3, ZNF630, DNAH10, SGMS1, OARD1, CFAP298, BCLAF3, NUDT17, DHRS4L2, ZNF22, MMP21, CCDC80, NOTCH3, EIF5B, NAGK, NFE2L3, B3GNT5, KLRG1, COXFA4L2,
CASP4, ASXL2, RIT1, HSD3B7, S100PBP, PRDM7, HIBCH, LPXN, ZMYND10, ITGB5, IFI30, EMP1, TTC23, EIF3M, ZNF473, TMSB15A, ALDOB, ZFAND6, NKAIN4, ACSM1, TMEM255B, IWS1, RAB34, SYNDIG1L, WDR44,
H3Y1, COL8A1, BIRC7, RGS1, ECHDC2, HEATR5A, BCL2L10, LAP3, PELI2, IQCF2, NOD1, SVIL, UBL4B, LOC100289361, ZNF823, METTL27, METTL18, GZMH, ORMDL2, SLC25A29, SASH3, C1orf56, ELMO2, TIMP1, CDA,
TSPAN15, KCTD21, TTC22, CD99, SYT15, ASPN, GBP3, GOLT1A, ZCCHC4, UBE2A, PSMA3, ANKRA2, CKLF, SPATS1, TDRD12, ATG9B, EIF4A1, CHRNB1, RELL1, RBP1, ZNF608, WASF2, RD3, SCAMP2, B2M,
FAU, DNAH9, SPTSSA, H2AJ, ECI1, PGM5, CHIA, BAZ2B, TSPAN4, MCM5, MEGF10, CC2D2A, ITIH3, ZSCAN16, GAL3ST2, TAL1, POFUT2, MEIOB, LMAN2, STOM, RPS28, NUCB1, OSMR, DHRS4-AS1, TSPAN18,
LCP1, DRICH1, TSKS, HSPB1, LINC00471, SEPSECS, APOBEC3F, ARHGEF16, NGFR, MYRFL, FXYD3, RRAD, GFAP, BCL7C, PLD2, CCDC112, SFR1, STAG2, RHOC, LINC00632, GSTM2, NUP37, LMOD2, KRT9, ZNF589,
THSD7A, DHRS4, ATG12, GRWD1, MSRB2, SEC61A1, CDK2AP1, H2AC13, JAGN1, IRF5, VAT1L, MB, LOC440434, MMEL1, DERA, HSD11B2, TENT5A, KLK15, TP53I3, DOLK, UPB1, GABRR1, SCAMP4, PRX, DDX43,
NKAPD1, ZC3H12D, HADHB, ZWILCH, WDR6, FUCA2, SLC22A4, PSMB1, MCMBP, PLD6, DRC12, AGO3, SLC27A6, SIDT2, ELAC1, RDH10, SOX9, C8G, FAM181A, EPHX2, PATZ1, COG7, YIF1A, LINC00921, MTREX,
EPS8, NMUR1, PGK2, STYXL1, SMU1, RNF7, CSRP2, GUCY2F, HSD17B7P2, TLR1, PADI4, GFI1B, SARNP, NPSA, PGBD2, HLA-DMA, PYCARD, LOC100131564, CHUK, KANK1, ACTMAP, SNRPF, MRAP, CCDC86, EP400P1,
LHFPL6, TESK2, PYGO2, TMCO4, LOC732272, PIMREG, SZRD1, PAFAH2, IFRD1, MED1, CD81, ATRAID, GEMIN8, TSG101, NSUN2, MYL12A, H2BC6, NKD1, TLN1, PLGRKT, C10orf53, ZNF462, TGFBI, MEGF11, ALDH18A1,
RPL3L, TCEAL9, LY6K, MARCHF8, CPQ, PRPF38B, LOC100128416, NFIA, ERAP1, DDO, C1orf54, H3-3B, SSR4, LAPTM4A, HCP5, COMT, MPLKIP, PARS2, NOL8, SLC22A5, JUN, TRIP6, MCL1, GPR148, ACOX2,
FANCC, SRGN, NUDT5, FSTL5, IGFBP4, SLC43A3, DPH5, POLQ, BAMBI, KRTAP19-2, RUBCNL, FCRL6, TOGARAM2, CNBP, HLA-DPB2, WBP4, SCD5, TIMM8B, EIF2D, SLX9P1, OSBPL11, ARFGAP3, TOB1, OR2A2, BTNL9,
C22orf42, PFN4, PSMD10, ZDHHC15, LRRC3B, MIA, TMEM255A, ARHGAP30, PTPN6, HYAL2, LOC728533, HNRNPL, EFCAB14, TCF15, TRAIP, PLP2, DAZAP2, NIPBL, SLC52A1, HDDC2, LRRN1, ZBTB7B, KIAA1328, ACP5, CDK2,
RGS19, PRPS1L1
